Organism: Bos taurus
Source: Gene Ontology annotations
Aspect: biological process
Evidence codes: IBA biological aspect of ancestor; IEA electronic annotation; ISS sequence or structural similarity

Genes annotated directly (3):
- APOD (apolipoprotein D): involved in, ISS
- DMTN (dematin actin binding protein): involved in, ISS; IEA
- ITGB1BP1 (integrin subunit beta 1 binding protein 1): involved in, ISS; IBA; IEA

Genes annotated directly: involved in, IEA (4):
ACVRL1, DLC1, PHLDB2, RNF7

GO term: negative regulation of focal adhesion assembly
Any process that stops, prevents, or reduces the frequency, rate or extent of focal adhesion assembly, the establishment and maturation of focal adhesions.
Identifier: GO:0051895
Synonyms: down regulation of focal adhesion formation; down-regulation of focal adhesion formation; downregulation of focal adhesion formation
Parent terms: is a negative regulation of cell-matrix adhesion; is a regulation of focal adhesion assembly; is a negative regulation of cell-substrate junction organization; is a negative regulation of cell junction assembly
Regulates: negatively regulates focal adhesion assembly
